Organism: Pseudomonas aeruginosa PAO1
Source: Gene Ontology annotations
Aspect: molecular function
Evidence codes: IBA biological aspect of ancestor

Genes annotated directly (3):
- PA3334: enables, IBA
- acpP: enables, IBA
- PA1869: enables, IBA

GO term: acyl binding
Binding to an acyl group, any group formally derived by removal of the hydroxyl group from the acid function of a carboxylic acid.
Identifier: GO:0000035
Parent terms: is a small molecule binding
